Organism: Macaca mulatta
Source: Gene Ontology annotations
Aspect: biological process
Evidence codes: IEA electronic annotation

Genes annotated directly (1):
- SHMT1 (serine hydroxymethyltransferase 1): involved in, IEA

GO term: cellular response to tetrahydrofolate
Any process that results in a change in state or activity of a cell (in terms of movement, secretion, enzyme production, gene expression, etc.) as a result of a tetrahydrofolate stimulus.
Identifier: GO:1904482
Parent terms: is a cellular response to nitrogen compound; is a cellular response to oxygen-containing compound; is a response to tetrahydrofolate
